Organism: Homo sapiens
Source: miEAA, GO Annotations indirect mature

microRNAs (123):
- hsa-miR-4257
- hsa-miR-4282
- hsa-miR-6883-5p
- hsa-miR-188-3p
- hsa-miR-197-3p
- hsa-miR-1273h-5p
- hsa-miR-3164
- hsa-miR-455-3p
- hsa-miR-1972
- hsa-miR-485-5p
- hsa-miR-940
- hsa-miR-6875-3p
- hsa-miR-6852-5p
- hsa-miR-7106-5p
- hsa-miR-4650-5p
- hsa-miR-4498
- hsa-miR-1301-3p
- hsa-miR-4513
- hsa-miR-30c-2-3p
- hsa-miR-1304-3p
- hsa-miR-579-3p
- hsa-miR-4324
- hsa-miR-6785-5p
- hsa-miR-5692a
- hsa-miR-1910-3p
- hsa-miR-1827
- hsa-miR-30c-1-3p
- hsa-miR-1304-5p
- hsa-miR-762
- hsa-miR-5001-3p
- hsa-miR-6820-3p
- hsa-miR-642a-5p
- hsa-miR-6780a-5p
- hsa-miR-6086
- hsa-miR-4478
- hsa-miR-604
- hsa-miR-7160-5p
- hsa-miR-650
- hsa-miR-15a-3p
- hsa-miR-6761-5p
- hsa-miR-4772-5p
- hsa-miR-4775
- hsa-miR-887-5p
- hsa-miR-6513-5p
- hsa-miR-2681-5p
- hsa-miR-3690
- hsa-miR-149-3p
- hsa-miR-4505
- hsa-miR-3136-5p
- hsa-miR-544b
- hsa-miR-1343-3p
- hsa-miR-4735-5p
- hsa-miR-2467-3p
- hsa-miR-4439
- hsa-miR-5187-3p
- hsa-miR-4254
- hsa-miR-6783-3p
- hsa-miR-377-5p
- hsa-miR-3913-5p
- hsa-miR-5001-5p
- hsa-miR-6808-5p
- hsa-miR-6829-5p
- hsa-miR-6893-5p
- hsa-miR-3689a-3p
- hsa-miR-6857-3p
- hsa-miR-379-3p
- hsa-miR-6516-5p
- hsa-miR-6788-5p
- hsa-miR-590-3p
- hsa-miR-493-3p
- hsa-miR-1976
- hsa-miR-6762-3p
- hsa-miR-3689b-3p
- hsa-miR-6779-5p
- hsa-miR-6892-3p
- hsa-miR-335-5p
- hsa-miR-6771-5p
- hsa-miR-6799-5p
- hsa-miR-92a-3p
- hsa-miR-30b-3p
- hsa-miR-2276-5p
- hsa-miR-548c-3p
- hsa-miR-5190
- hsa-miR-151a-5p
- hsa-miR-4537
- hsa-miR-3689c
- hsa-miR-939-3p
- hsa-miR-647
- hsa-miR-3620-5p
- hsa-miR-6511a-5p
- hsa-miR-6884-5p
- hsa-miR-3621
- hsa-miR-6855-3p
- hsa-miR-665
- hsa-miR-3612
- hsa-miR-6832-5p
- hsa-miR-4649-3p
- hsa-miR-3123
- hsa-miR-655-5p
- hsa-miR-4728-5p
- hsa-miR-6890-3p
- hsa-miR-6842-3p
- hsa-miR-411-5p
- hsa-miR-4742-5p
- hsa-miR-1587
- hsa-miR-3929
- hsa-miR-2682-3p
- hsa-miR-1200
- hsa-miR-6742-3p
- hsa-miR-450a-1-3p
- hsa-miR-6499-3p
- hsa-miR-6746-5p
- hsa-miR-664b-3p
- hsa-miR-4675
- hsa-miR-3122
- hsa-miR-4656
- hsa-miR-194-5p
- hsa-miR-383-5p
- hsa-miR-6781-3p
- hsa-miR-4741
- hsa-miR-3149
- hsa-miR-378g
- hsa-miR-4492

microRNA set: Cul7-RING ubiquitin ligase complex (GO:0031467)
